Organism: Bos taurus
Source: Gene Ontology annotations
Aspect: molecular function
Evidence codes: IBA biological aspect of ancestor; IDA direct assay; IEA electronic annotation; IPI physical interaction; ISS sequence or structural similarity

Genes annotated directly (8):
- ARHGEF11 (Rho guanine nucleotide exchange factor 11): enables, IEA; IBA
- ARHGEF12 (Rho guanine nucleotide exchange factor 12): enables, IEA; IBA
- ARRB2 (arrestin beta 2): enables, IDA PMID:37209686; IDA PMID:38175886; IEA
- CORT (cortistatin): enables, IBA; IEA
- GNAI1 (G protein subunit alpha i1): enables, ISS
- GNAT1 (G protein subunit alpha transducin 1): enables, IPI with RHO PMID:9539726
- NPB (neuropeptide B): enables, IEA; IBA
- TAFA5 (TAFA chemokine like family member 5): enables, IBA; IEA

Genes annotated directly: enables, IEA (22):
- USP20 (ubiquitin specific peptidase 20)
- SCT (secretin)
- PPY (pancreatic polypeptide)
- GNA13 (G protein subunit alpha 13)
- PYY (peptide YY)
- GNA15 (G protein subunit alpha 15)
- MARCO
- GNA11 (G protein subunit alpha 11)
- INSL3 (insulin like 3)
- UCN2 (urocortin 2)
- POMC (proopiomelanocortin)
- NPY (neuropeptide Y)
- GNAQ (G protein subunit alpha q)
- GNA12 (G protein subunit alpha 12)
- TULP3 (TUB like protein 3)
- NPW (neuropeptide W)
- GNA14 (G protein subunit alpha 14)
- FYN (FYN proto-oncogene, Src family tyrosine kinase)
- S1PR1
- S1PR2
- PACRG (parkin coregulated)
- GPR15LG

Genes annotated directly: enables, IBA (8):
ARR3, ARRB1, GPRASP2, GRK2, GRK3, INSL5, SAG, UTS2B

Further genes annotated to more specific terms (181):
A0A3Q1LIK8, A0A3Q1M0J5, A0A3Q1M914, A0A3Q1ME63, A0AAA9S2L4, A0AAF6YUG4, A0AAF6ZDH4, ACE, ADA2, ADCYAP1, ADM, ADRA2A, ADRB1, AGRP, AGTR1, AKAP5, APELA, APLN, APLP1, ARRDC3, ASIP, AVP, BBS1, C1QBP, C3,
CAV2, CCL1, CCL11, CCL14, CCL16, CCL17, CCL19, CCL2, CCL20, CCL21, CCL22, CCL24, CCL25, CCL26, CCL27, CCL28, CCL3, CCL4, CCL5, CCL8, CCRL2, CNIH4, CNRIP1, CRH, CTHRC1,
CX3CL1, CX3CR1, CXCL10, CXCL11, CXCL12, CXCL13, CXCL14, CXCL16, CXCL17, CXCL2, CXCL3, CXCL5, CXCL8, CXCL9, DEFB1, DEFB10, DEFB12, DEFB13, DEFB2, DEFB3, DEFB4A, DEFB5, DEFB6, DEFB7, DNAJC14,
DVL1, DVL2, DVL3, EBD, EDN1, EDN2, FEM1A, FZD7, G3MXI5, GAL, GCG, GHRH, GHRL, GIP, GNAO1, GPHA2, GPHB5, GRO1, HCRT, HOMER1, HOMER2, HOMER3, LAP, LOC100296670, LOC100297044,
LOC112442293, LOC112444617, LOC112444619, LOC132344086, LOC407218, LOC504773, LOC508666, LOC616364, LOC789175, LRP6, MAGI2, MAGI3, MLN, MRAP, MRAP2, MSMP, NARS1, NDP, NEDD4, NHERF1, NMB, NMU, NPFFR2, NPPA, NTS,
O18815, OXT, P2RY1, P2RY2, P80343, PALM, PDYN, PENK, PF4, PNOC, PPBP, PRLH, PSMC5, PTCH1, PTCH2, PTGER1, PTH, PYY2, QRFP, RAPGEF2, REEP2, RNF215, RNF43, RPGRIP1L, RSPO3,
RTP1, RTP2, RTP3, S100A14, SDCBP, SFRP1, SPX, TAC1, TAP, TFF2, TMED2, UCN3, USP4, VASP, VIP, VPS35, WNT1, WNT10A, WNT10B, WNT11, WNT16, WNT2, WNT4, WNT5A, WNT6,
WNT7A, WNT8A, WNT8B, XCL1, XCL2, ZNRF3

GO term: G protein-coupled receptor binding
Binding to a G protein-coupled receptor.
Identifier: GO:0001664
Synonyms: G protein coupled receptor binding; G-protein coupled receptor binding
Parent terms: is a signaling receptor binding
Child terms with annotated genes: frizzled binding (28); smoothened binding (4); thyrotropin-releasing hormone receptor binding (3); opioid receptor binding (5); adenosine receptor binding (4); adrenergic receptor binding (11); adrenomedullin receptor binding (1); angiotensin receptor binding (1); bradykinin receptor binding (2); C5a anaphylatoxin chemotactic receptor binding (1); calcitonin receptor binding (1); cannabinoid receptor binding (1); endothelial differentiation G protein-coupled receptor binding (1); gastric inhibitory polypeptide receptor binding (1); ghrelin receptor binding (1); glucagon receptor binding (2); motilin receptor binding (1); G protein-coupled serotonin receptor binding (1); olfactory receptor binding (3); oxytocin receptor binding (1); parathyroid hormone receptor binding (1); prostanoid receptor binding (2); taste receptor binding (1); vasopressin receptor binding (1); G protein-coupled glutamate receptor binding (5); chemokine receptor binding (77); dopamine receptor binding (10); neuropeptide receptor binding (30)
